ventral cord development (GO:0007419)
Drosophila melanogaster, FlyEnrichr library GO Biological Process GeneRIF Predicted zscore

Set type: genes predicted for the term from their co-expression with genes already linked to it

Genes (63):
spen Pc pod1 PlexB Sxl pum TBPH robo2 noc nkd CtBP CadN Gug fra ewg dlg1 heph AGO1 nmo Wnt5 S6kII Eph ab EcR kn
18w Cap-H2 brat stan mle elav PDZ-GEF Fak Sema1a Toll-7 gogo tara unc-5 S Tollo drl robo1 fs(1)h Toll-6 comm Rbfox1 emc chn Lar Psi
RhoGAPp190 Acn trn Eip75B DIP2 fz2 DCP2 Ten-a dock SoxN sd jing Sema2b
